# GO0006779 porphyrin containing compound biosynthetic process

Organism: Mus musculus
Source: miEAA, miRWalk GO mature

microRNAs (6):
mmu-miR-122-5p, mmu-miR-149-5p, mmu-miR-15a-5p, mmu-miR-181a-5p, mmu-miR-30e-5p, mmu-miR-9-5p
